DRM complex
Drosophila melanogaster, Gene Ontology annotations

A transcriptional repressor complex that contains the lin-9, lin-35, lin-37, lin-52, lin-53, lin-5is involved in 4-, dpl-1 and efl-1 proteins, and is involved in cell fate specification.

Identifier: GO:0070176
Synonyms: DP/Rb/MuvB
Parent terms: is a RNA polymerase II transcription repressor complex
Aspect: cellular component
Evidence codes: IDA direct assay; IEA electronic annotation; NAS non-traceable author statement

Genes annotated directly (11):
- mip40 (Myb-interacting protein 40): part of, NAS PMID:15545624; IDA PMID:17403774
- Caf1-55 (Chromatin assembly factor 1, p55 subunit): part of, NAS PMID:15545624
- Myb (Myb oncogene-like): part of, NAS PMID:15545624; IDA PMID:17403774
- Rbf (Retinoblastoma-family protein): part of, NAS PMID:15545624; IDA PMID:17403774
- mip120 (Myb-interacting protein 120): part of, NAS PMID:15545624; IDA PMID:17403774
- wuc (Wake-up-call): part of, IEA
- E2f2 (E2F transcription factor 2): part of, NAS PMID:15545624; IDA PMID:17403774
- Rbf2 (Retinoblastoma-family protein 2): part of, NAS PMID:15545624; IDA PMID:17403774
- mip130 (Myb-interacting protein 130): part of, NAS PMID:15545624; IDA PMID:17403774
- Dp (DP transcription factor): part of, NAS PMID:15545624
- lin-52 (lin-52): part of, NAS PMID:15545624; IDA PMID:17403774; IEA
